Organism: Homo sapiens
Source: DoRothEA
Confidence scale: A (highest, curated) to E (lowest, predicted from motifs or co-expression)

Confidence C, positive mode of regulation (51):
- ANKMY1 (ankyrin repeat and MYND domain containing 1)
- PTTG1IP (PTTG1 interacting protein)
- TSNARE1 (t-SNARE domain containing 1)
- SBNO2 (strawberry notch homolog 2)
- SEC14L1 (SEC14 like lipid binding 1)
- STK24 (serine/threonine kinase 24)
- CYRIB (CYFIP related Rac1 interactor B)
- PRKCH (protein kinase C eta)
- DPP9 (dipeptidyl peptidase 9)
- TACC1 (transforming acidic coiled-coil containing protein 1)
- MAP1LC3B (microtubule associated protein 1 light chain 3 beta)
- AFF1 (ALF transcription elongation factor 1)
- MYO9B (myosin IXB)
- FNDC3B (fibronectin type III domain containing 3B)
- MEIS1 (Meis homeobox 1)
- ASPSCR1 (ASPSCR1 tether for SLC2A4, UBX domain containing)
- PTPA (protein phosphatase 2 phosphatase activator)
- FAAP20 (FA core complex associated protein 20)
- SREBF1 (sterol regulatory element binding transcription factor 1)
- CDC42SE2 (CDC42 small effector 2)
- IGF2R (insulin like growth factor 2 receptor)
- NEDD4L (NEDD4 like E3 ubiquitin protein ligase)
- CHD9 (chromodomain helicase DNA binding protein 9)
- SGMS1 (sphingomyelin synthase 1)
- FOXO3 (forkhead box O3)
- BRCA2 (BRCA2 DNA repair associated)
- RNF213 (ring finger protein 213)
- MED15 (mediator complex subunit 15)
- ARHGAP12 (Rho GTPase activating protein 12)
- FOXN3 (forkhead box N3)
- ZNF217 (zinc finger protein 217)
- PCBP1 (poly(rC) binding protein 1)
- KLF9 (KLF transcription factor 9)
- ZFYVE28 (zinc finger FYVE-type containing 28)
- SIN3A (SIN3 transcription regulator family member A)
- MBNL1 (muscleblind like splicing regulator 1)
- DDX3X (DEAD-box helicase 3 X-linked)
- ADCY7 (adenylate cyclase 7)
- TRIB1 (tribbles pseudokinase 1)
- DYRK1A (dual specificity tyrosine phosphorylation regulated kinase 1A)
- RNF38 (ring finger protein 38)
- CAST (calpastatin)
- TSPAN14 (tetraspanin 14)
- UBE2H (ubiquitin conjugating enzyme E2 H)
- LSM4 (LSM4 homolog, U6 small nuclear RNA and mRNA degradation associated)
- LARP4B (La ribonucleoprotein 4B)
- NFE2L2 (NFE2 like bZIP transcription factor 2)
- ASAP1 (ArfGAP with SH3 domain, ankyrin repeat and PH domain 1)
- ARHGDIA (Rho GDP dissociation inhibitor alpha)
- MAFK (MAF bZIP transcription factor K)
- GATAD2A (GATA zinc finger domain containing 2A)

Transcription factor: ELF1 (E74 like ETS transcription factor 1)
